Set: phosphatidylinositol 3-kinase complex, class IA
Species: Homo sapiens
Database: Harmonizome dataset GO Cellular Component Annotations 2023
Description: A class I phosphatidylinositol 3-kinase complex that possesses 1-phosphatidylinositol-4-phosphate 3-kinase activity; comprises a catalytic class IA phosphoinositide 3-kinase (PI3K) subunit and an associated SH2 domain-containing regulatory subunit that is a member of a family of related proteins often called p85 proteins. Through the interaction with the SH2-containing adaptor subunits, Class IA PI3K catalytic subunits are linked to tyrosine kinase signaling pathways. (Gene Ontology, GO_0005943)
Link: http://amigo.geneontology.org/amigo/term/GO:0005943
Set type: cellular component
Association: gene-cellular component associations from curated gene annotations
Measurement: association by literature curation

Genes (9):
PIK3CA, PIK3CB, PIK3CD, PIK3CG, PIK3R1, PIK3R2, PIK3R3, PIK3R5, PIK3R6
